spermatogenic failure 69
Mus musculus, Alliance of Genome Resources disease annotations

A spermatogenic failure characterized by partial globozoospermia that has material basis in homozygous mutation in the GGN on chromosome 19q13.2.

Identifier: DOID:0070568
Synonyms: GGN-RELATED CONDITION; SPGF69
Parent terms: is a autosomal recessive disease; is a spermatogenic failure
Evidence codes: IEA electronic annotation

Associated genes (1):
- Ggn (gametogenetin): implicated via orthology, IEA based on GGN (Hsa)
